# mitochondrial intermembrane space chaperone complex

Organism: Xenopus laevis
Source: Gene Ontology annotations
Aspect: cellular component
Evidence codes: IEA electronic annotation

mitochondrial protein-containing complex localised in the mitochondrial inner membrane space that chaperones proteins to the TIM22 complex for insertion into the mitochondrial inner membrane.

Genes annotated directly (3):
- timm10.L (translocase of inner mitochondrial membrane 10 homolog L homeolog): part of, IEA
- timm10.S (translocase of inner mitochondrial membrane 10 homolog S homeolog): part of, IEA
- timm9.L (translocase of inner mitochondrial membrane 9 homolog L homeolog): part of, IEA

Identifier: GO:0042719
Synonyms: small TIM complex
Parent terms: is a mitochondrial protein-containing complex; part of mitochondrial intermembrane space
